Organism: Saccharomyces cerevisiae S288C
Source: Saccharomyces Genome Database phenotype annotations

Genes whose perturbation gives this phenotype (2):
- TPO2 (spermine transporter): null, classical genetics PMID:11171066
- TPO3 (spermine transporter): null, classical genetics PMID:11171066

Phenotype: nutrient uptake: normal (spermidine)
Parent terms: is a nutrient uptake: normal
